# voltage-gated monoatomic ion channel activity involved in regulation of postsynaptic membrane potential

Organism: Mus musculus
Source: Gene Ontology annotations
Aspect: molecular function
Evidence codes: IBA biological aspect of ancestor; IDA direct assay; IEA electronic annotation; IMP mutant phenotype; ISO sequence orthology

Any voltage-gated ion channel activity that is involved in regulation of postsynaptic membrane potential.

Genes annotated directly (5):
- Kcnc4 (potassium voltage gated channel, Shaw-related subfamily, member 4): enables, ISO
- Kcna2 (potassium voltage-gated channel, shaker-related subfamily, member 2): enables, ISO; IEA
- Kcnd2 (potassium voltage-gated channel, Shal-related family, member 2): enables, IDA (occurs in glutamatergic synapse; occurs in hippocampal formation) PMID:17582333; IMP (occurs in glutamatergic synapse; occurs in hippocampal formation) PMID:17582333; IBA
- Kcnk1 (potassium channel, subfamily K, member 1): enables, IDA (occurs in hippocampal formation) PMID:25406588; IMP (occurs in hippocampal formation) PMID:25406588
- Kcna1 (potassium voltage-gated channel, shaker-related subfamily, member 1): enables, ISO

Identifier: GO:1905030
Synonyms: voltage gated ion channel activity involved in regulation of post-synaptic membrane potential; voltage gated ion channel activity involved in regulation of postsynaptic membrane potential; voltage-dependent ion channel activity involved in regulation of post-synaptic membrane potential; voltage-dependent ion channel activity involved in regulation of postsynaptic membrane potential; voltage-gated ion channel activity involved in regulation of post-synaptic membrane potential
Parent terms: is a voltage-gated monoatomic ion channel activity
